GO term: positive regulation of viral life cycle
Species: Canis lupus familiaris
Database: Gene Ontology annotations
Description: Any process that activates or increases the frequency, rate or extent of viral life cycle.
Identifier: GO:1903902
Synonyms: up regulation of viral life cycle; up-regulation of viral life cycle; upregulation of viral life cycle
Parent terms: is a positive regulation of viral process; is a regulation of viral life cycle
Regulates: positively regulates viral life cycle
Child terms with annotated genes: positive regulation of viral entry into host cell (7); positive regulation of viral budding via host ESCRT complex (3)
Aspect: biological process
Evidence codes: IEA electronic annotation

Genes annotated directly (2):
- CLEC4G (C-type lectin domain family 4 member G): involved in, IEA
- LOC119866208 (importin subunit alpha-1-like): involved in, IEA

Further genes annotated to more specific terms (10):
VPS37B, VPS4A, HMGB1, FURIN, TRIM11, TMPRSS2, P4HB, TMPRSS4, TSG101, SMPD1
